Gene set: PMC2810662-gb-2009-10-11-r121-S6.XLSX-Sheet1-EGR2 EGR2
Species: Homo sapiens
Database: Enrichr library Rummagene transcription factors
Study: PMC2810662
Set type: gene sets mined from supplementary tables of open-access papers
Resource: https://rummagene.com/

Genes (37):
MCM7 EGR2 SP1 PPARG PTTG3P PTTG2 HOXA9 KLF13 CEBPA BRCA1 E2F2 ETS2 NFKB1 ID1 ZBTB18 FOXD1 SMAD4 ETS1 IRX3 E2F1 LMO2 DDIT3 BCL6 EGR1 IRF8
FOXJ3 CEBPB NOTCH1 SPI1 RUNX1 RREB1 MXI1 MAFB EWSR1 KLF4 SREBF1 PTTG1
